Disease: familial erythrocytosis 8
Species: Drosophila melanogaster
Database: Alliance of Genome Resources disease annotations
Description: A primary polycythemia characterized by erythrocytosis and in some cases hemolytic anemia that has material basis in homozygous or compound heterozygous mutation in the BPGM gene on chromosome 7q33.
Identifier: DOID:0111630
Synonyms: Bisphosphoglycerate Mutase Deficiency; BISPHOSPHOGLYCEROMUTASE DEFICIENCY; BPGM DEFICIENCY; DEFICIENCY OF BISPHOSPHOGLYCERATE MUTASE; diphosphoglycerate mutase deficiency of erythrocyte; DPGM deficiency
Parent terms: is a primary polycythemia; is a inherited metabolic disorder
Evidence codes: IEA electronic annotation

Associated genes (1):
- CG7059 (uncharacterized protein): implicated via orthology, IEA based on BPGM (Hsa)
